# serum

Organism: Mus musculus
Source: Alliance of Genome Resources curated wild-type expression
Aspect: anatomical structure

Genes expressed here (10):
- C1qtnf9 (C1q and tumor necrosis factor related protein 9): (TS28, western) PMID:18787108
- Clec3b (C-type lectin domain family 3, member b): (TS28, western) PMID:9705231
- Gsn (gelsolin): (TS28, western) PMID:7720072
- Ighm (immunoglobulin heavy constant mu): (TS28, western) PMID:11902337
- Fstl1 (follistatin-like 1): (TS28, western) PMID:20861081
- Cp (ceruloplasmin): (TS28, western) PMID:20685892
- Ifnar2 (interferon (alpha and beta) receptor 2): (TS28, western) PMID:11154225
- Adipoq (adiponectin, C1Q and collagen domain containing): (TS28, western) PMID:18787108
- C1ql3 (C1q-like 3): (TS28, western) PMID:21378161
- Jchain (immunoglobulin joining chain): (TS28, western) PMID:11902337

Identifier: EMAPA:35770
Parent terms: part of plasma
